Gene set: increased igm level
Species: Homo sapiens
Database: Harmonizome dataset HPO Gene-Disease Associations
Description: An abnormally increased level of immunoglobulin M in blood. (Human Phenotype Ontology, HP_0003496)
Link: http://compbio.charite.de/hpoweb/showterm?id=HP:0003496
Set type: phenotype
Association: gene-phenotype associations by mapping disease genes to disease phenotypes
Measurement: association by data aggregation

Genes (10):
- CASP10 (caspase 10)
- CD40 (CD40 molecule)
- CD40LG (CD40 ligand)
- FAS (Fas cell surface death receptor)
- FASLG (Fas ligand)
- IKBKG (inhibitor of nuclear factor kappa B kinase regulatory subunit gamma)
- KLHDC8B (kelch domain containing 8B)
- MYD88 (MYD88 innate immune signal transduction adaptor)
- SH2D1A (SH2 domain containing 1A)
- UNG (uracil DNA glycosylase)
